GO term: calcium-dependent cysteine-type endopeptidase inhibitor activity
Species: Sus scrofa
Database: Gene Ontology annotations
Description: Binds to and stops, prevents or reduces the activity of a calcium-dependent cysteine-type endopeptidase, any enzyme that hydrolyzes peptide bonds in polypeptides by a mechanism in which the sulfhydryl group of a cysteine residue at the active center acts as a nucleophile in a calcium-dependent manner.
Identifier: GO:0010859
Parent terms: is a cysteine-type endopeptidase inhibitor activity
Aspect: molecular function
Evidence codes: IBA biological aspect of ancestor

Genes annotated directly (1):
- CAST (calpastatin): enables, IBA
